Organism: Mus musculus
Source: Mouse Genome Informatics, Mammalian Phenotype annotations of single-gene genotypes

Genes whose perturbation gives this phenotype (11):
- Cdkn1b (cyclin dependent kinase inhibitor 1B): Cdkn1b<tm1Mlf>/Cdkn1b<tm1Mlf> PMID:10079221
- Cys1 (cystin 1): Cys1<cpk>/Cys1<+> PMID:1952600
- Fgf20 (fibroblast growth factor 20): Fgf20<tm1.1Dor>/Fgf20<tm1.1Dor> PMID:22235191
- Fgfr3 (fibroblast growth factor receptor 3): Fgfr3<tm1.1Aomw>/Fgfr3<tm1.1Aomw> PMID:18818193; Fgfr3<tm1.1Aomw>/Fgfr3<+> PMID:18818193
- Gas2 (growth arrest specific 2): Gas2<tm1a(EUCOMM)Hmgu>/Gas2<tm1a(EUCOMM)Hmgu> PMID:33964205
- Pax8 (paired box 8): Pax8<tm1Pgr>/Pax8<tm1Pgr> PMID:14981357
- Pcdh15 (protocadherin 15): Pcdh15<av-J>/Pcdh15<av-J> PMID:11124469; Pcdh15<av-2J>/Pcdh15<av-2J> PMID:11124469
- Pou1f1 (POU domain, class 1, transcription factor 1): Pou1f1<dw>/Pou1f1<dw> PMID:19176829
- Spry2 (sprouty RTK signaling antagonist 2): Spry2<tm1.1Mrt>/Spry2<tm1.1Mrt> PMID:15809037
- Srrm4 (serine/arginine repetitive matrix 4): Srrm4<bv>/Srrm4<bv> PMID:423972
- Thrb (thyroid hormone receptor beta): Thrb<tm3Few>/Thrb<tm3Few> PMID:12925699; Thrb<tm4Few>/Thrb<tm4Few> PMID:12925699

Further genes annotated to more specific terms (8):
- Gata3 (GATA binding protein 3)
- Adgrv1 (adhesion G protein-coupled receptor V1)
- Atp2b2 (ATPase, Ca++ transporting, plasma membrane 2)
- Ocm (oncomodulin)
- Espn (espin)
- Sod1 (superoxide dismutase 1, soluble)
- Ercc6 (excision repair cross-complementing rodent repair deficiency, complementation group 6)
- Pou4f3 (POU domain, class 4, transcription factor 3)

Phenotype: abnormal pillar cell morphology
any structural anomaly of the supporting cells that form the inner and outer walls of the tunnel in the organ of Corti
Identifier: MP:0003825
Parent terms: is a abnormal organ of Corti supporting cell morphology
Child terms with annotated genes: abnormal pillar cell differentiation (2); absent pillar cells (4); pillar cell degeneration (8)
